Organism: Homo sapiens
Source: Enrichr library DisGeNET
Set type: genes associated with a disease
Resource: https://www.disgenet.org

Genes (15):
ABCA4 BEST1 CERKL CNGB3 ELOVL4 MFRP PROM1 PRPH2 RGR RS1 SNRNP200 TOPORS TRNT1 USH2A VCAN

Set: Retinal pigment epithelial atrophy
